Organism: Homo sapiens
Source: Enrichr library CellMarker Augmented 2021
Set type: marker genes of a cell type
Resource: http://biocc.hrbmu.edu.cn/CellMarker/

Genes (97):
ADGRL4 ANGPTL2 AOX1 BGN C1QTNF1 C1QTNF5 C1R C1S CDC42EP5 CDH11 COL12A1 COL14A1 COL15A1 COL16A1 COL1A1 COL1A2 COL3A1 COL4A1 COL4A2 COL5A2 COL6A1 COL6A3 COPZ2 COX7A1 CRYAB
CSPG4 CTSK CXCL12 CYGB DCN DDR2 DPT ECM1 EDNRA EFEMP2 EHD2 EMILIN1 EMP1 EPAS1 FAM114A1 FAM180A FAP FBN1 FIBIN FKBP9 FMOD FN1 FNDC1 GPNMB HSPB2
HSPB2-C11orf52 HSPB6 HSPB7 HSPG2 HTRA1 HTRA3 IGFBP4 ISLR ITGBL1 LAMA2 LMOD1 LRRC15 LTBP2 LUM MEDAG MFAP4 MMP14 MMP2 MRGPRF MXRA5 MXRA8 NNMT OLFML3 PAMR1 PCOLCE
PDGFRA PDGFRB PLPP3 PLSCR4 PMP22 PODN POSTN PPIC PRRX1 PXDC1 RHBDF1 S100A16 SNAI2 SOD3 SRPX SRPX2 SSC5D SVEP1 THBS2 TIMP3 TM4SF1 TNS2

Gene set: Villous Stromal cell:Placenta
